Organism: Mus musculus
Source: miEAA, NPInter mature

microRNAs (24):
- mmu-miR-20a-3p
- mmu-miR-20b-3p
- mmu-miR-743b-3p
- mmu-miR-195a-5p
- mmu-miR-21a-3p
- mmu-miR-201-5p
- mmu-miR-106b-3p
- mmu-miR-17-3p
- mmu-miR-322-3p
- mmu-miR-509-3p
- mmu-miR-3099-3p
- mmu-miR-1907
- mmu-miR-669d-5p
- mmu-miR-339-3p
- mmu-miR-16-1-3p
- mmu-miR-743a-3p
- mmu-miR-15a-3p
- mmu-miR-330-3p
- mmu-miR-421-3p
- mmu-miR-291b-3p
- mmu-miR-93-3p
- mmu-miR-106a-5p
- mmu-miR-15b-3p
- mmu-miR-497a-5p

microRNA set: Pmpca
